HP_APLASIA_OF_THE_LEFT_HEMIDIAPHRAGM
Homo sapiens, MSigDB 2026.2.Hs, Human Phenotype Ontology

Aplasia of the left hemidiaphragm. Congenital absence of the left half of the diaphragm. [https://orcid.org/0000-0002-0736-9199]

Exact source: HP:0009112

Members (6):
- ZFPM2 (zinc finger protein, FOG family member 2)
- ALDH1A2 (aldehyde dehydrogenase 1 family member A2)
- GATA6 (GATA binding protein 6)
- NDUFAF5 (NADH:ubiquinone oxidoreductase complex assembly factor 5)
- WT1 (WT1 transcription factor)
- NR2F2 (nuclear receptor subfamily 2 group F member 2)
